Gene list: mmu-miR-129-2-3p
Species: Mus musculus
Database: Enrichr library miRTarBase 2017
Set type: experimentally supported targets of a microRNA
Resource: http://mirtarbase.mbc.nctu.edu.tw/

Genes (140):
Mprip, Psmb11, Lmbrd1, Nudt19, Gla, Haus2, Cdh1, Stxbp4, Nucleolin, Rmi2, Pus7, Nwd1, Sfxn2, Gprc5c, Rft1, Ubxn8, Lrrc14b, Wdfy1, Lima1, Ndor1, Mfsd11, Timm17b, Tprkb, Gga2, Mob3c,
Ndufaf7, Ogdh, Uvssa, Tmod1, Sap18, Zfp553, Spc24, Kif11, Ca5b, Scn8a, SLX1A, Veph1, Inip, Clmn, Abitram, Bambi, Klhl24, Chic1, Rapgef4, Abl2, Xcr1, Slc7a2, Ybey, Smyd4, C4ORF46,
Tmppe, Asap3, Hsbp1l1, Gad2, Il11, Sgpp2, Tfcp2l1, Dnal1, Cntn2, Tet1, Cxcr2, Ube2c, Cd300a, Rsad1, Ifngr2, Cxcl11, F10, Lypla1, Polr3f, Gemin8, Magt1, Epg5, Glrx2, Comt, Med16,
Lrrc3, Slc6a2, Npy1r, Dph6, Cpox, Csf3r, Ccdc78, Creb1, Sfn, Gmip, Pdpk1, Tmed5, Opa3, Ecd, Iws1, Btaf1, Casp8, Polr1g, Tecpr2, Nav2, Kif1c, Mob4, Adarb1, Krr1, Elk1,
Aida, METTL2A, Crtc3, Pdxdc1, Mpv17, Pkd2, Dcp2, Otud7b, Hyal1, Zfyve27, Mau2, Adam28, Tirap, Mrpl19, Zbtb8b, C17ORF75, Pogk, Zdhhc20, C11ORF70, Taf1, Hltf, B4galnt2, Fbxo22, Psmd9, Agtrap,
Rhobtb1, C3ORF33, Zfp148, Abcd4, Slc23a1, Anapc16, Bri3bp, Gpi1, Slc17a8, Ptpn7, Mapre1, Ccdc167, Alox12, Snx30, Prpf31
